GO term: pulmonary artery morphogenesis
Species: Canis lupus familiaris
Database: Gene Ontology annotations
Description: The process in which the anatomical structures of the pulmonary artery are generated and organized. The pulmonary artery is the artery that carries blood from the heart to the lungs.
Identifier: GO:0061156
Parent terms: is a artery morphogenesis
Aspect: biological process
Evidence codes: IEA electronic annotation

Genes annotated directly (3):
- HEY2 (hes related family bHLH transcription factor with YRPW motif 2): involved in, IEA
- STRA6 (signaling receptor and transporter of retinol STRA6): involved in, IEA
- JAG1 (jagged canonical Notch ligand 1): involved in, IEA
